Gene list: GOBP_POSITIVE_REGULATION_OF_JUN_KINASE_ACTIVITY
Species: Mus musculus
Database: MSigDB 2026.2.Mm, GO biological process
Description: positive regulation of JUN kinase activity
Exact source: GO:0043507

Members (34):
Ager, Arhgef5, Axin1, Fcer1a, Fgd2, Fgd4, Fzd4, Fzd5, Fzd8, Ighe, Il1b, Il1rn, Magi3, Map3k1, Map3k10, Map3k11, Map3k4, Map3k5, Map3k7, Map4k2, Mapk8ip3, Ptk2b, Ror2, Sash1, Syk,
Taok3, Tiam1, Tirap, Tlr6, Tnf, Traf2, Vangl2, Wnt5a, Zeb2
